# linoleic acid

Organism: Homo sapiens
Source: DSigDB
Evidence: ChEMBL activity

Targets (4):
- ALDH1A1 (aldehyde dehydrogenase 1 family member A1): Potency 17782.8 nM
- ALOX15 (arachidonate 15-lipoxygenase): Potency 158.5 nM
- FFAR1 (free fatty acid receptor 1)
- HPGD (15-hydroxyprostaglandin dehydrogenase): Potency 8912.5 nM
